# regulation of phosphate transport (GO:0010966)

Organism: Rattus norvegicus
Source: miEAA, GO Annotations indirect mature

microRNAs (1):
rno-miR-214-3p
